Organism: Homo sapiens
Source: Harmonizome
gene-disease co-occurrence scores from text-mining biomedical abstracts

## paranoid personality disorder
A personality disorder that is characterized by paranoia and a pervasive, long-standing suspiciousness and generalized mistrust of others. (Human Disease Ontology, DOID_10938)
Genes: LBR

## seasonal affective disorder
A mental depression that involves presentation of depressive symptoms only during a specific season of the year. (Human Disease Ontology, DOID_0060167)
Genes: MGAM

## dissociated nystagmus
Genes: FRMD7

## schizoid personality disorder
A personality disorder that is characterized by a lack of interest in social relationships, a tendency towards a solitary lifestyle, secretiveness, emotional coldness and sometimes sexual apathy, with a simultaneous rich, elaborate and exclusively internal fantasy world. (Human Disease Ontology, DOID_10936)
Genes: AVEN

## intracortical osteogenic sarcoma
Genes: ALPG, ALPP, ALPL

## ethmoid sinus adenoid cystic carcinoma
Genes: LCK

## adult teratoma
Genes: AFP, CHGA

## atrophy of testis
Genes: DBT, TNNI1, TNNI2, NQO1, CSN1S1, GNRH1

## tooth and nail syndrome
A syndrome that affects the teeth, nails, hair, and/or skin. It is characterized by absence (hypodontia) and/or malformation of certain primary (deciduous) and secondary (permanent) teeth occurring in association with improper development of the nails, particularly the toenails. (Human Disease Ontology, DOID_6678)
Genes: MSX1

## posteroinferior myocardial infarction
Genes: PIK3C2A

## toxic optic neuropathy
Genes: ERBB2, CD4

## hydrops of gallbladder
Genes: GBA1

## cavernous sinus meningioma
Genes: CD163

## tibial nerve palsy
Genes: PMP22

## cutaneous mucoepidermoid carcinoma
Genes: CRTC1, MAML2

## occlusion of gallbladder
Genes: CTSB

## pineal region meningioma
Genes: SCRT1

## rumination disorder
An eating disorder that is characterized by effortless regurgitation of most meals following consumption. (Human Disease Ontology, DOID_11507)
Genes: ATP12A, ATP4A, GCG

## posterior scleritis
Genes: HLA-C, MRAP

## chorea gravidarum
Genes: F3

## optic disk drusen
Genes: MFRP, CCNDBP1, SPRED1, INSC, CA3, NOTCH1

## fatal infantile encephalocardiomyopathy
A mitochondrial metabolism disease that has_material_basis_in a mutation in the SCO2 gene which encodes a COX assembly factor and results in deficiency of cytochrome c oxidase. (Human Disease Ontology, DOID_0050713)
Genes: ACAD9

## mucinous intrahepatic cholangiocarcinoma
Genes: CDX2, MUC2, MUC5B

## cerebellopontine angle meningioma
Genes: ELOB

## epithelioid cell synovial sarcoma
Genes: SSX1

## inflammatory mfh
Genes: CD68, MDM2, GFAP, CDK4, RICTOR, IL6

## kidney osteogenic sarcoma
A kidney sarcoma that starts in the bones and that is located_in the kidney. (Human Disease Ontology, DOID_5983)
Genes: ALPG, ALPP, ALPL

## narcissistic personality disorder
A personality disorder that involves an excessive preoccupation with issues of personal adequacy, power, prestige and vanity. (Human Disease Ontology, DOID_2745)
Genes: SMPD1, NCR3, FLNA, ADAMTS2, OPRM1

## seborrheic infantile dermatitis
A seborrheic dermatitis that involves fungal infection of the scalp of recently born babies caused by Malassezia furfur. It is occasionally linked to immune disorders. The symptoms include thick, crusty, yellow or brown scales over the child's scalp. (Human Disease Ontology, DOID_8941)
Genes: CSF2

## atrophy of prostate
Genes: SMTN, SLC2A2, KLK3


Collection: DISEASES Text-mining Gene-Disease Association Evidence Scores
